tRNA (guanine(18)-2'-O-ribose)-methyltransferase activity
Bos taurus, Gene Ontology annotations

Catalysis of the reaction: S-adenosyl-L-methionine + guanosine 18 in tRNA= S-adenosyl-L-homocysteine + 2'-O-methylguanosine 18 in tRNA + H+.

Identifier: GO:0141100
Synonyms: tRNA (guanine(18)-2'-O-)-methyltransferase activity; tRNA (guanosine(18)-2'-O)-methyltransferase activity
Parent terms: is a tRNA (guanine) methyltransferase activity
Aspect: molecular function
Evidence codes: IEA electronic annotation

Genes annotated directly (1):
- TARBP1 (tRNA guanosine 2 -O-methyltransferase TARBP1): enables, IEA
